Yy2 (Yy2 transcription factor)
Mus musculus, TFLink, small- and large-scale evidence

Targets (16):
Mtnd3, Mtco2, Ttc3, Gm21738, Mtnd4, Gm10720, Sfi1, Gm11168, Mtnd2, Gm10719, Mtnd4l, Gm10715, Dux, Ugt1a1, Gm10717, Gm10722
